Gene set: adherens junction maintenance
Species: Homo sapiens
Database: Harmonizome dataset GO Biological Process Annotations 2023
Description: The maintenance of an adherens junction. An adherens junction is a cell junction at which the cytoplasmic face of the plasma membrane is attached to actin filaments. (Gene Ontology, GO_0034334)
Link: http://amigo.geneontology.org/amigo/term/GO_0034334
Set type: biological process
Association: gene-biological process associations from curated gene annotations
Measurement: association by literature curation

Genes (7):
- CAMSAP3 (calmodulin regulated spectrin associated protein family member 3)
- FERMT2 (FERM domain containing kindlin 2)
- INAVA (innate immunity activator)
- KIFC3 (kinesin family member C3)
- MTSS1 (MTSS I-BAR domain containing 1)
- PLEKHA7 (pleckstrin homology domain containing A7)
- TJP1 (tight junction protein 1)
